very long-chain fatty acid omega-hydroxylase activity
Mus musculus, Gene Ontology annotations

Catalysis of the reaction: an omega-methyl-very-long-chain fatty acid + O2 + reduced [NADPH-hemoprotein reductase] = an omega-hydroxy-very-long-chain fatty acid + H+ + H2O + oxidized [NADPH-hemoprotein reductase]. A very long-chain fatty acid has an aliphatic tail containing more than 22 carbons.

Identifier: GO:0140692
Parent terms: is a fatty acid omega-hydroxylase activity
Aspect: molecular function
Evidence codes: ISO sequence orthology

Genes annotated directly (1):
- Cyp4f18 (cytochrome P450, family 4, subfamily f, polypeptide 18): enables, ISO
